Organism: Homo sapiens
Source: miEAA, miRTarBase mature

microRNAs (38):
- hsa-miR-1277-5p
- hsa-miR-190a-3p
- hsa-miR-200a-5p
- hsa-miR-200b-5p
- hsa-miR-223-5p
- hsa-miR-26b-5p
- hsa-miR-3136-5p
- hsa-miR-342-3p
- hsa-miR-369-3p
- hsa-miR-374a-5p
- hsa-miR-374b-5p
- hsa-miR-377-3p
- hsa-miR-377-5p
- hsa-miR-3924
- hsa-miR-410-3p
- hsa-miR-4279
- hsa-miR-4439
- hsa-miR-4513
- hsa-miR-4668-5p
- hsa-miR-4768-5p
- hsa-miR-501-3p
- hsa-miR-5011-5p
- hsa-miR-502-3p
- hsa-miR-511-3p
- hsa-miR-5580-3p
- hsa-miR-5692b
- hsa-miR-5692c
- hsa-miR-574-5p
- hsa-miR-6086
- hsa-miR-655-5p
- hsa-miR-6758-3p
- hsa-miR-6809-3p
- hsa-miR-6833-3p
- hsa-miR-6855-3p
- hsa-miR-6857-3p
- hsa-miR-6867-5p
- hsa-miR-6873-3p
- hsa-miR-7162-3p

microRNA set: CYP4F11
